KLF2 18264089 CHIPCHIP MESC MOUSE
Mus musculus (genes given as human orthologs), ChEA3, literature ChIP-seq library

Content: genes bound by the factor in one published ChIP-seq study

Putative targets (94):
- SALL1 (spalt like transcription factor 1)
- ATOH1 (atonal bHLH transcription factor 1)
- RAD23B (RAD23 nucleotide excision repair protein B)
- TEX14 (testis expressed 14, intercellular bridge forming factor)
- HOOK2 (hook microtubule tethering protein 2)
- AP1M1 (adaptor related protein complex 1 subunit mu 1)
- RPS6KA1 (ribosomal protein S6 kinase A1)
- JUNB (JunB proto-oncogene, AP-1 transcription factor subunit)
- HOXB4 (homeobox B4)
- PRDM1 (PR/SET domain 1)
- TMED10 (transmembrane p24 trafficking protein 10)
- TPT1 (tumor protein, translationally-controlled 1)
- SRSF3 (serine and arginine rich splicing factor 3)
- DLGAP1 (DLG associated protein 1)
- SMARCAD1 (SNF2 related chromatin remodeling ATPase with DExD box 1)
- GJB1 (gap junction protein beta 1)
- MYCL (MYCL proto-oncogene, bHLH transcription factor)
- DTNB (dystrobrevin beta)
- FOS (Fos proto-oncogene, AP-1 transcription factor subunit)
- NRP2 (neuropilin 2)
- TCF15 (transcription factor 15)
- SNCG (synuclein gamma)
- PLA2G1B (phospholipase A2 group IB)
- STAB2 (stabilin 2)
- ATG5 (autophagy related 5)
- SOX2 (SRY-box transcription factor 2)
- ARL8B (ARF like GTPase 8B)
- UBE2V1 (ubiquitin conjugating enzyme E2 V1)
- ATG4C (autophagy related 4C cysteine peptidase)
- GATA2 (GATA binding protein 2)
- PHC1 (polyhomeotic homolog 1)
- MFSD2A (MFSD2 lysolipid transporter A, lysophospholipid)
- TRPM3 (transient receptor potential cation channel subfamily M member 3)
- RYBP (RING1 and YY1 binding protein)
- RABIF (RAB interacting factor)
- BMP4 (bone morphogenetic protein 4)
- CNIH1 (cornichon family member 1)
- RAD51C (RAD51 paralog C)
- KLF4 (KLF transcription factor 4)
- FOXJ2 (forkhead box J2)
- HOXB13 (homeobox B13)
- JARID2 (jumonji and AT-rich interaction domain containing 2)
- BMP7 (bone morphogenetic protein 7)
- GSC (goosecoid homeobox)
- PPP1R12A (protein phosphatase 1 regulatory subunit 12A)
- S1PR3 (sphingosine-1-phosphate receptor 3)
- KLF2 (KLF transcription factor 2)
- OTX2 (orthodenticle homeobox 2)
- DNMT3A (DNA methyltransferase 3 alpha)
- TCEA2 (transcription elongation factor A2)
- NOTCH3 (notch receptor 3)
- PYCR2 (pyrroline-5-carboxylate reductase 2)
- HOXB9 (homeobox B9)
- GPR101 (G protein-coupled receptor 101)
- DNAJC19 (DnaJ heat shock protein family (Hsp40) member C19)
- BHLHE40 (basic helix-loop-helix family member e40)
- RPN1 (ribophorin I)
- CD83 (CD83 molecule)
- LEFTY2 (left-right determination factor 2)
- NANOG (Nanog homeobox)
- KLF9 (KLF transcription factor 9)
- PGS1 (phosphatidylglycerophosphate synthase 1)
- FOXD3 (forkhead box D3)
- DPYSL4 (dihydropyrimidinase like 4)
- SIX4 (SIX homeobox 4)
- SOX18 (SRY-box transcription factor 18)
- PXN (paxillin)
- BNIP3 (BCL2 interacting protein 3)
- PDGFRA (platelet derived growth factor receptor alpha)
- CYLD (CYLD lysine 63 deubiquitinase)
- MSRA (methionine sulfoxide reductase A)
- ZMYM3 (zinc finger MYM-type containing 3)
- CDKN1A (cyclin dependent kinase inhibitor 1A)
- PAWR (pro-apoptotic WT1 regulator)
- KANK1 (KN motif and ankyrin repeat domains 1)
- HOXC6 (homeobox C6)
- DENND2A (DENN domain containing 2A)
- SLC2A3 (solute carrier family 2 member 3)
- KDM5B (lysine demethylase 5B)
- SP7 (Sp7 transcription factor)
- DMRT1 (doublesex and mab-3 related transcription factor 1)
- IL10 (interleukin 10)
- DPPA3 (developmental pluripotency associated 3)
- ZIC3 (Zic family zinc finger 3)
- SOCS3 (suppressor of cytokine signaling 3)
- CSNK2A1 (casein kinase 2 alpha 1)
- SNAI1 (snail family transcriptional repressor 1)
- ASCL1 (achaete-scute family bHLH transcription factor 1)
- MKRN1 (makorin ring finger protein 1)
- HOXC8 (homeobox C8)
- SP1 (Sp1 transcription factor)
- HOXB5 (homeobox B5)
- SIX1 (SIX homeobox 1)
- LEFTY1 (left-right determination factor 1)
